# Pulmonary fat embolism

Organism: Homo sapiens
Source: DisGeNET, all sources
Class: Disease or Syndrome

Score below 0.1, mostly text-mined (6):
REN, FPR2, KDR, VEGFA, CRISPLD2, HSH2D

UMLS: C0340537
